Polar cataract
Homo sapiens, Human Phenotype Ontology gene annotations

A type of Congenital cataract in which the opacities occupy the subcapsular cortex at the anterior or posterior pole of the lens.

Identifier: HP:0010696
Parent terms: is a Cataract
Child terms with annotated genes: Posterior polar cataract (9); Anterior polar cataract (9)

Genes with this phenotype in their diseases (1):
- PEX5 (peroxisomal biogenesis factor 5): peroxisome biogenesis disorder 2B (OMIM:202370)

Further genes annotated to more specific terms (18):
- PITX3 (paired like homeodomain 3)
- HSF4 (heat shock transcription factor 4)
- ZBTB20 (zinc finger and BTB domain containing 20)
- DBR1 (debranching RNA lariats 1)
- CRYGB (crystallin gamma B)
- VIM (vimentin)
- EBP (EBP cholestenol delta-isomerase)
- MIR184 (microRNA 184)
- LIM2 (lens intrinsic membrane protein 2)
- HS2ST1 (heparan sulfate 2-O-sulfotransferase 1)
- BBS2 (Bardet-Biedl syndrome 2)
- COL4A3 (collagen type IV alpha 3 chain)
- CRYAB (crystallin alpha B)
- ITM2B (integral membrane protein 2B)
- LZTR1 (leucine zipper like post translational regulator 1)
- APC (APC regulator of Wnt signaling pathway)
- TAOK1 (TAO kinase 1)
- EPHA2 (EPH receptor A2)
